microRNA set: Highly expressed in Colonic epithelial
Species: Mus musculus
Database: miEAA, Cellular miRNAome Highly expressed mature

microRNAs (9):
mmu-let-7f-5p mmu-miR-10a-5p mmu-miR-10b-5p mmu-miR-148a-3p mmu-miR-192-5p mmu-miR-21a-5p mmu-miR-22-3p mmu-miR-26a-5p mmu-miR-375-3p
